Disease: Cole-Carpenter syndrome
Species: Danio rerio
Database: Alliance of Genome Resources disease annotations
Description: An osteogenesis imperfecta characterized by craniosynostosis, communicating hydrocephalus, ocular proptosis, marked postnatal growth failure, and distinctive facial appearance.
Identifier: DOID:0060438
Synonyms: bone fragility with craniosynostosis, ocular proptosis, hydrocephalus, and distinctive facial features
Parent terms: is a hydrocephalus; is a osteogenesis imperfecta; is a syndrome; is a craniosynostosis; is a Eye Abnormalities
Evidence codes: IEA electronic annotation

Associated genes (2):
- p4hb (prolyl 4-hydroxylase, beta polypeptide): implicated via orthology, IEA based on P4HB (Hsa)
- sec24d (SEC24 homolog D, COPII coat complex component): implicated via orthology, IEA based on SEC24D (Hsa)
